Organism: Mus musculus
Source: CellMarker 2.0
Tissue: Midbrain
Condition: normal

Marker genes (2):
- Cd3e (CD3 antigen, epsilon polypeptide): reported as CD3; experiment (PMID 31757220)
- Ptprc (protein tyrosine phosphatase receptor type C): experiment (PMID 31757220)

Cell type: T cell, Midbrain
Cell Ontology: CL:0000084
Papers: Midbrain microglia mediate a specific immunosuppressive response under inflammatory conditions. Journal of neuroinflammation 2019 (PMID 31757220)
